# N-acetylglucosamine degradation I

Organism: Homo sapiens
Source: HumanCyc, ConsensusPathDB

Genes (3):
- AMDHD2 (amidohydrolase domain containing 2)
- GNPDA1 (glucosamine-6-phosphate deaminase 1)
- GNPDA2 (glucosamine-6-phosphate deaminase 2)
